# BMP receptor complex (GO:0070724)

Organism: Mus musculus
Source: miEAA, GO Annotations indirect mature

microRNAs (11):
mmu-miR-687 mmu-miR-27a-3p mmu-miR-1897-5p mmu-miR-362-5p mmu-miR-301b-3p mmu-miR-122-5p mmu-miR-9-5p mmu-miR-501-5p mmu-miR-541-5p mmu-miR-129-5p mmu-miR-378b
